RPS6KC1
Homo sapiens, Harmonizome dataset Pathway Commons Protein-Protein Interactions

ribosomal protein S6 kinase, 52kDa, polypeptide 1.  (NCBI Entrez Gene Database, 26750)

Link: http://www.ncbi.nlm.nih.gov/gene/26750
Set type: interacting protein
Association: protein-protein associations from low-throughput or high-throughput protein-protein interaction data
Measurement: association by data aggregation

Genes (15):
ETS1, FOS, HNF4A, HSP90AA1, HSP90AB1, MAPK1, MAPK15, MAPK3, MAPK6, MAPK7, MAPK8, PBX2, PRDX3, SPHK1, UBC
